Disease: Sickle cell S-E disease
Species: Homo sapiens
Database: Orphanet rare diseases and associated genes
Description: A rare, genetic hemoglobinopathy usually characterized by mild microcytic hemolysis and, very rarely, vaso-occlusive complications. Severe manifestations have been reported, including hematuria, splenic infarction, acute chest syndrome, acute episodes of pain and reversible bone marrow necrosis. The genotype is characterized by an HbS allele in combination with an HbE variant (beta26glu>lys); symptoms are due to the low allelic expression of HbE leading to HbS predominance (65+/-5%).
Identifier: ORPHA:251375
Parent terms: is a Sickle cell disease due to hemoglobin S and a non-S/non-C hemoglobin variant

Associated genes (1):
- HBB (hemoglobin subunit beta): disease-causing germline mutation(s), PMID:20301551
